Organism: Canis lupus familiaris
Source: Gene Ontology annotations
Aspect: biological process
Evidence codes: IEA electronic annotation

Genes annotated directly (2):
- DPYS (dihydropyrimidinase): involved in, IEA
- NT5C (5', 3'-nucleotidase, cytosolic): involved in, IEA

GO term: dUMP catabolic process
The chemical reactions and pathways resulting in the breakdown of dUMP, deoxyuridine (5'-)monophosphate.
Identifier: GO:0046079
Synonyms: dUMP breakdown; dUMP catabolism; dUMP degradation
Parent terms: is a pyrimidine deoxyribonucleoside monophosphate catabolic process; is a pyrimidine deoxyribonucleotide catabolic process; is a dUMP metabolic process
